# NONMMUG007209

Organism: Mus musculus
Source: miEAA, NPInter precursor

microRNAs (8):
mmu-mir-125a, mmu-mir-125b-1, mmu-mir-148a, mmu-mir-148b, mmu-mir-152, mmu-mir-214, mmu-mir-224, mmu-mir-302a
